CDX2 (caudal type homeobox 2) (part 3 of 3)
Homo sapiens, TFLink, small- and large-scale evidence

Targets, continued:
EGR4 ACAD11 CHD3 TSSC4 CYP17A1 MXD1 PIGV UBE2D2 DISC1 TAF1B RAB3A CACNG4 EIF3J ADAMTSL4 SCAF11 ESCO1 CFAP96 NIPBL PTGES2 FBXL14 TMEM65 HDDC2 BCAM PLEKHJ1 UMODL1
ZC3H11D GATAD1 YKT6 OR5L2 ZNF566 DDX1 BUD31 C4orf36 IRAG2 KRT80 SETD3 PTMA FRS3 CITED4 ZMYM1 PI3 EWSR1 VPS53 PARP4 NOTCH1 MIDN NDUFS3 SDR42E1 PTPMT1 LAMA3
CCP110 KCTD3 PFN1 TBC1D10C TBP ATP11A CFAP46 MTERF2 ACTR1A PARD3 EIF2AK1 BCL2L14 SH3BGR RPS6KA4 FBXL9P SESN1 KCNA6 KLHDC9 EPHX1 OSBP GPATCH11 NAPA BRD8 PRXL2C CA8
CREBRF DKK3 TMEM209 TOLLIP PRICKLE1 DDB1 ZNF697 CCDC196 CENPB CCR3 SCAF8 ZFAND4 L3HYPDH MICU1 RFC4 DCAF8 ACTR10 GSDME CUL4B TRPV3 VPS13D GMPR RAD17 NUP155 MSH5
ZNF548 RBM25 P4HA3 NPM1 RPL23A TMEM134 FUT5 ZNF142 ANKRD40CL PRSS12 GPR146 ERCC5 RNF32 APOO CAND1 HOXC12 REXO1 TNIK FAM177B GOLGB1 TYRP1 THBD ZNF551 LYRM2 USP7
UBAP2 GOLGA7B DNAJB12 ALG14 TNFSF15 CHID1 KCNB1 RGS4 IRAK4 NEK6 TMEM167B ABHD13 GREB1L IKZF4 PSMA8 CEP290 TRPC4AP GPR87 WNT3 COMMD9 GOLGA5 SLC12A9 SSRP1 EVI5L KIAA1671
CDC42SE2 HDAC6 TOR2A KRTAP12-3 TCF25 IFT172 EDEM2 RARS2 PSME3 NFRKB HNRNPR ZNF649 MARK4 PKD2L2 RAB11FIP1 FCSK ASTN2 DLST AP3S2 CCNB2 BICRAL MRPL4 PSMB8 MRPS17 STK38
ZNF273 ARL1 MRPS7 CCT5 NOTUM PIN1 PYCARD SLC2A5 RBM47 EIF3G KPTN BRCA1 LYPD8 GMIP TAF7 SLC4A5 GPATCH3 CPXM2 GALNT3 KLK11 LY6G5C ANKRD27 TADA2B SLC39A8 DYNC2LI1
MAN1A2 ZNF511 DECR2 B4GALT6 ARAP1 BRD7 IGKC HDGFL2 POLE4 ARHGEF19 XKRX BCL6B GID8 SRRM2 PAOX BICDL1 HEBP2 PRDX5 ZNF718 THAP11 ENDOV GEMIN7 PRKAB1 MAMSTR SKA2
SAMD12 AP4B1 FSAF1 YARS1 SUMO3 KDELR3 FBXO44 TPRA1 UTP14A EEF1B2 CSNK1D RPS18 WARS1 RPS6KB1 KPNA2 MYO1F NUP107 RPS20 CFL1 PLIN2 TAS2R1 GPR3 PRMT5 SZT2 C13orf42
PITHD1 LANCL1 ZNF675 PTS RIPK4 MYO1C ANKAR DNAJC3 EIF5A2 ZNF774 SORBS2 SENP2 SDCBP2 SCYL1 PGAM1 PIGB JAM2 TCERG1 RASGEF1B CCDC13 MGME1 SAMD9 ETFA TXNDC11 RSRC1
C11orf21 VPS35L NPTN TFIP11 ANKRD55 RPL17-C18orf32 GCSAM DNAH14 LPAR2 P2RX4 SLMAP TBC1D16 ABITRAM DEUP1 FOXK1 CDKN2A YLPM1 RAVER1 MYH11 TXNRD2 CDH19 TRAF6 TMTC1 SULT1B1 SETDB1
TRUB1 DERA BAZ1B GPAA1 PHLPP1 MYRFL ADAT2 VTA1 GLCE ASH1L PGD ATP6V0C DNAH2 NDUFA9 RND3 STEAP1 EPHA1 EIF4A2 SF3B4 XPNPEP1 HMOX1 CEP170 NANOS3 CEP68 SLC25A29
DUS3L TBCCD1 KLRC4 DCAKD DKK2 TMEM150A RRM2B TECR PRODH2 URM1 NEK5 KAT7 CUEDC2 MYLIP LEO1 TEX9 CLEC16A SP1 CBX3 CDC42BPA SPRING USP39 GRK6 HIP1 NDUFAF6
RWDD4 GPR78 SRSF12 MIB1 CABLES2 SPRY3 GBP2 NKAPD1 CPAP RNF148 LRRC8D UPF2 DGKI HSPB3 PSMB3 NAXD PIK3CB PLEKHF2 MYH14 ZSCAN25 TASOR CXCL2 COX8A KCTD10 EIF4A1
SHB MEAK7 RIF1 FZD1 LRPAP1 SF3B5 RNF227 SGF29 ZNF552 MYEOV HAT1 CYP4F3 STRBP DRAM2 RER1 C19orf33 USP40 STYK1 TMEM231 CIAO2A BTRC FAM53A TRAPPC1 ZNF783 NFKBIB
NADK KLK13 PRR4 FBXO22 LYPD6 MRTFB ISCU MSANTD2 SREK1IP1 ANKH CA3 FREM3 FAM47E NUDT16 RPGR SYT7 CHKA RIOK3 CNKSR3 MFSD1 NBL1 ABL1 MAP2K3 ZNF35 MT-CYB
HEPHL1 SEC24B KXD1 KIF13B SLC16A5 FUCA1 SLC51B CLDN14 HNF4G GYS1 ORAI1 SCHIP1 TSNAX C16orf95 RPL7 TM9SF3 RNF167 ANKRD34A STXBP5L ARF3 FANCB PRDM2 TMEM259 DEXI CAPN9
KRTAP24-1 TTC6 GPRIN3 NGRN DNAJC12 MRAS COX15 CEP131 HYKK TAS2R7 PITRM1 TRPC6 TNS2 KIRREL1 METAP1D SLC17A5 ARFGEF2 ACACB NUMB DEFB113 TNIP1 CFAP20DC ITGA3 CDC37 UBE4A
FAF2 CXCL8 PALM2AKAP2 SULT2B1 TSPAN13 ZNF646 RABIF ARHGEF7 PLCB1 DAGLA POLR3C MRPL50 TMEM106C RAB2B PSPH HMCN1 NFKBIZ MX2 RSRC2 TMEM168 CHCHD10 CIAPIN1 SCN5A MALRD1 UBTD1
ZNF555 AP2A2 KDM3A MOGAT3 DACT3 SERPINA3 PCDHB6 NOX4 PINK1 KRTCAP3 XRRA1 WTAP PCSK9 JOSD1 SERTM2 TAF4 CLPP DNAJC17 NCR3LG1 BTBD10 UBLCP1 TUBGCP5 EXPH5 COMMD5 SART3
BLK WDR47 ILKAP PTBP1 DOLPP1 OR8B2 SLC9A4 ANKRD36 RNMT FAM107A SPACA1 NOL7 PCCB EVPLL KREMEN1 DGKZ TUBA4B KCTD14 TMEM207 BBS9 OARD1 NAA40 CPT2 PPID TSPYL5
ARL4A NPHP4 NRP1 AKR1E2 USP33 RNF185 NBN SCRN2 ABLIM2 SIGIRR RPP21 KRI1 TEX12 POLR2J3 SMIM30 CLASP1 MAFB SPINK5 ZFAND2A SAMD10 GTF3C5 CNNM4 SPATA9 TRAF5 RRAS2
SLC30A4 WDR90 ARV1 HEXIM1 SPATS2L TRIM66 RAB7A H2AC12 SYNE4 NAT1 DUXA RPA2 CYBRD1 PTPRJ GORASP1 ATP8B4 FRAS1 NKAIN4 PRELID2 EXOC5 IDH1 C22orf23 MRPS22 ALB TRAPPC11
CAPN15 DEPDC7 HTT DENND10 GRB2 PARP8 PRAF2 ZNF283 CLDN25 MCOLN3 IDH3G ELOB GTF2F1 UBAC2 PDCD6IP ATOSA GFPT2 FPR1 PIERCE1 MSRB2 IGF1 CYP3A4 KRT76 CNOT12 MLF2
VCP GINS1 SHROOM3 KAT14 PCMTD2 F10 EMC2 KLK10 TRMT5 BLZF1 THAP9 ARHGAP29 PARP6 IFIT2 RTKN ZNF484 LIPE MPC2 NLRP14 CTNNA3 ULK4 PTPA KRT86 TRPS1 TAB2
UBE2M CRTC1 NOC3L MIX23 PIGP NLE1 CHGB STPG2 FNDC3B AURKAIP1 FADS3 GCGR KRT2 CBLB APIP EFCAB5 CFDP1 ZNF644 WDR75 SSC4D NDUFC2-KCTD14 ZNF689 STXBP6 NUP43 UVRAG
NFKB2 TAPT1 AICDA MRPL51 HOXC9 PITPNM1 PRDX6 THADA LRRC14 DENND4B GET1 NOL8 RELA LMF2 FGA ACBD6 CORO2A SAMHD1 CCN2 GRB14 ZC3H7A PMP22 SPEF1 EHMT2 EIF3K
PTPN13 SEC23A TCEA2 IFT25 CASP10 PLAGL2 CWC27 CENPQ NDUFB5 LRSAM1 LAP3 CLVS2 ATP5MF-PTCD1 RAB40C GNPDA2 ANAPC13 CAT DDX55 VDR RBM10 HNRNPK PLSCR2 BAD NDP SCN2A
PPHLN1 CFAP69 PNISR TMX2 ZNF250 SETD2 GAPT TCF4 ACP6 MRPL19 ELF2 KRT15 ATP23 COQ5 PPP6R3 LTV1 CEP295 FRMD6 PXDC1 CCDC28A ERGIC2 SEC22B RDH13 SRP68 SLC9A1
GTF2F2 DNAJC14 SENP8 LRRC23 ANKRD13B ZNF823 POMP RTN1 DNAI4 MT-ATP6 METTL15 ADM KIAA0232 IKZF2 NEDD8-MDP1 PFKL HACE1 SLC39A2 SLCO4A1 CMSS1 HEMK1 PIM1 PRMT2IP ENTPD6 ZBTB25
CNOT6L ZNF708 PPCDC DEGS1 ITGAE COX10 TGFB2 AGPAT5 CFAP36 GATA4 THEM6 TFAP2A POM121 LSM4 NSMCE2 APBB2 C16orf46 CCNF ZSCAN5A HOXD3 FAM131A HLA-DRB1 PKIB TDRKH MAGI2
TMEM272 MED26 EXOSC3 KCNIP4 CENATAC TFEC BABAM2 ELP4 LPCAT3 TIMM10 EIF2A VHL RNF181 OXSR1 DPH3 EFR3A TPMT HSPA1A MVK ACP3 DNM1L DDAH1 TECPR2 TMEM176A NDUFV2
SOD1 AARS1 C5orf52 MED27 HNF1B DNAJB4 TMEM98 CELF6 TMEM64 OSBP2 RSPH6A PISD IL23A TUT1 CD247 VNN3P DCTN5 ADAM11 NEK3 CSTF3 PSME3IP1 DPP9 TBL1X KPNA6 KIAA0408
NDUFV3 UBE2Q2 CXXC4 AKAP11 UBXN10 USP36 ITIH1 RNF19B DUSP23 ZNF197 C4BPA TVP23B FAM229A PTK2B OAZ2 SOBP ABCA2 PJVK SECISBP2L MIEN1 GMNN COPS5 MFAP3L CHEK1 IER3
MMP20 QNG1 PACSIN3 MECR BCKDK NACC2 MAST4 CDS1 ACY3 TTLL4 ATRIP HIVEP2 CAPZB NECTIN3 ZNF276 VAV3 IFT22 CIRSR BMPR2 RFFL ZMAT2 TAS2R20 ANLN BCL11B CALM2
RGL2 ILK TMEM169 SEC13 ELAVL3 SLC44A3 SLC9B2 FHL2 CCDC38 ABHD16A CANX TCF3 UBE2F-SCLY SNX9 PRRG4 FSIP1 LHX6 CARMIL3 CACNA1A MINK1 PTPRH MCRIP2 TENT5B SEC23IP MRPL58
UPP1 KCTD20 VPS33B NRDC PPP1R15B AGBL3 SH2B2 PIEZO2 TRIM26 RNF26 LIN9 TNFRSF10C PSIP1 GABRE LIAS DIPK1A SIDT2 BOLA1 HOXB3 RGS5 ID4 CAB39 FRG1 RCN1 GPAT4
KCTD5 TFAP2C MED11 FRMD4A RLF AFTPH RALGAPA2 ZNF8 NACAD NRG4 ZNF513 PPP5C L3MBTL1 MAML3 TMEM129 BBS2 UQCRQ ENKUR CEACAM20 EIF4H COL16A1 CISD1 AREL1 MAPRE3 VWA7
CNNM1 DUSP6 TMEM80 PIGT TMEM115 SPATA13 KLHL42 SF3B1 GSDMD CHRAC1 ZCCHC8 LEMD1 UACA HDGF POLK SRP54 SCGB2B2 MTHFR SRP9 FCHSD2 FABP5 RPS15A RPS16 GLT8D1 ZW10
ZEB1 ZC3H12A CALR ALDH3B2 CD9 ARL13B CREBBP DHRS2 OVGP1 HMBOX1 BCAS3 NMNAT1 RPS15 RAB3C BAP18 MTOR TEC ACY1 NELFE ZMYM6 BEND3 NUP93 HYAL2 ANKRD11 ZNF398
ERP27 THAP12 TUBG2 ALYREF ST6GALNAC1 CRELD1 ZNF574 ZSCAN32 JPT2 ABHD8 CNOT10 SRSF7 YEATS4 PPM1L IQGAP2 DIO2 GTPBP2 ANKS1A PDX1 POU6F2 TMEM269 ODR4 MKRN2 EFNA3 DGAT1
RAD9A H2AX TRIM29 CTSA DPY30 SERPINB10 RNF222 PLB1 RTL8B ATP2B1 PXMP2 PJA2 AKAP7 FLCN MSANTD3 NOS3 SEPTIN7 PDLIM7 RILPL2 ZNF225 SNED1 GNA14 TMEM192 DLGAP1 NUAK1
STXBP1 UGT2A3 ZNF302 NKTR RETREG1 SEC11C DYNC2H1 DNAAF8 ENTR1 PDS5B GADD45B MRE11 DIRAS2 ZNF14 ZNF25 VPS37C MXI1 ITGB8 STKLD1 HEXIM2 TMED6 BCKDHB LEF1 STXBP3 SNX13
ZNF140 INSIG2 ASNS TOB1 TCOF1 IFT140 NSUN4 ZNF470 ATOSB MYNN THBS4 BCAR3 PAIP1 C2CD5 CYB5R4 FKBP8 HSPD1 ZC4H2 KATNAL1 WDR89 TMEM41B DDX11 CLMB AKTIP KDM6B
MYPN ATG7 FXN PTPRM PI4K2A NAP1L4 INSM2 DSTN SEMA4A RMI1 ACE UGT1A3 IER2 RNF41 SLC25A18 SLC25A3 GOLT1B SRPK1 TIGD1 SMYD4 CYP20A1 CT55 SAMD3 TMEM150B MMP1
NYAP1 DDX50 NFIB PRTG FRZB RPL35A ZSCAN16 SRGAP2C MOCOS UGT2B10 PABPN1 SAMD8 ZDHHC13 ARID5A CSK MYOM1 SREK1 C17orf67 UQCC4 LRRC7 CASKIN2 MBOAT2 SDHAF3 RING1 COL7A1
ZNF84 ATRN RBM19 HOMER1 C15orf61 DCP1A CILK1 FRMPD2 DENND6A HMGA2 NUP205 MT-ND5 MAD1L1 PLAAT3 CABCOCO1 EBNA1BP2 C19orf47 CCT2 ZNF320 EXOC3 ACTMAP ZNF593 COA1 CBX6 HSBP1
GMPR2 KICS2 GFER PEX39 WDFY4 PTPRQ NAA38 RFX1 ARHGAP15 BCAS4 DCAF17 PSMD3 TTC1 STK17A GTF2E1 LIG4 POLD2 TM9SF1 TMEM132A LAMTOR3 RBSN SEMA3E SNX27 SLC52A1 MZF1
ZNF575 GRM8 LAMB2 ZCCHC4 CFAP57 ZDHHC14 HRAS RPAP2 HDAC9 LBHD1 NXF1 IGHV3-33 ANGEL1 COLGALT1 SEC61B FBXO25 MARS1 BZW2 ZNF488 USP30 CASP4 IRX2 SP3 HYOU1 GPR108
NR4A2 GAPDH RAF1 CCDC24 USP5 GYPA COA3 CCDC88A CYP2C19 P2RY2 ZC3H3 UBB MAGI3 CLP1 CASP5 PRKAA2 PHIP PPP2R2A RPS19BP1 GTF3C3 SUCLG1 MYH10 PKD1L3 ZNF780A UFM1
KHDRBS2 TMEM82 MMAB CYP4Z1 FAM220A PSME4 GNE HEATR1 PRR5L TMEM132B S100A10 NDUFB3 LARP1B F11R ERV3-1 POP7 ABRAXAS1 AASDH FAM110B LARP4B SLC46A1 WDR27 DOK4 SLC25A21 SPRY4
FAM149B1 FOXO4 NOP16 TOM1L2 HIGD2B IPO11 RNFT1 SLC41A3 NFATC3 IL17RC EPHB6 FAIM CAPN10 ANKRD13D FBP1 VAMP3 ELAPOR2 FBXO31 AKAP9 CWF19L2 TRAPPC10 ZMYM3 DHX16 ITGA2 ZNF630
TIMM8B THBS1 RHOBTB1 DIS3 CHAC1 DCAF16 TRAPPC4 KCNQ1 DGKA NDUFAF7 DDX47 OR4Q2 ZNHIT2 ZNF439 FYRD1 MSX2 ASIC1 B3GLCT NDUFA12 PAN2 MEF2C GRSF1 ARL6IP5 AGK RYBP
COMMD2 RC3H2 NME1 HERC4 MC4R KIAA0040 SOWAHC ABCC5 KCNG3 PARP16 MAST3 SNAP23 PLSCR4 C8orf74 ZNF346 PSMA5 PTK7 DDA1 TLCD3B CEP19 PRPF8 TUBE1 ATF5 IL16 RIC8B
NUP85 THSD7A ZNF75A NDUFAB1 S100A4 FHIP2A UNC13B PPIL4 SLC12A8 DUS4L SSR1 LIPA HLA-F CES5A OR5B12 ZNF581 RPL18 AIRIM KRTCAP2 NR4A1 SLC12A4 SAMD11 PRELID1 SCN1A STX16-NPEPL1
TDRD3 NKPD1 B3GALT5 SLC44A2 CCDC28A-AS1 MACF1 NPL ZNF837 MYF6 POGLUT3 SMAD4 C9orf43 FRG2C ALG11 MARK1 CHD2 ETV3 PUS10 ERBB2 DYNLT4 SLC17A1 TRMT1L RHNO1 DDX54 NELL1
CKAP2 KLHL24 MADCAM1 THAP5 RABGAP1 XIRP2 ZDHHC5 CCNJ NHP2 MPDU1 CASC3 AGPAT1 SMC6 TSPAN1 IMMP1L TMED2 CIB2 CTBP1 GAL3ST4 FBXW8 WASL EIF2AK4 PPM1A NSUN5 AQR
LPCAT4 KRT14 ZNF134 TPRN FBXL8 IGLV6-57 SPPL2B REXO5 LIMD1 NOL10 TSLIG3A DLG4 SLC17A7 TRAJ9 CEP162 TENT5C THRB SPAG9 COL5A2 FRAT2 CAPNS1 MCM3 ARRDC3 WDR20 OR52I1
CPSF4 SFT2D1 LGALS1 DHX33 YWHAB FXR2 DOCK8-AS1 RPS13 OSGIN1 ZNF408 ASNSD1 KCNJ13 STIM2 UTS2 SVIL ANPEP THOC7 UGP2 FTSJ1 GLO1 FRS2 ANXA9 DSE SMC4 TBXAS1
PARN C1D H2AC11 MVP CES1 RAI14 SNX10 PDF PCSK5 RBM42 NGLY1 RPL13A GATM RGS21 SH3TC1 ZNF354C HLA-DRA RNPEPL1 PFDN1 PIK3R1 RIOK2 TSPAN17 KLF4 SPATA1 PLCH2
LTAP1 NSMCE1 ZCRB1 CFAP251 OR2L2 RPTOR SLC25A25 PRELID3B PGLS VGLL4 CDH10 JTB AKAP3 GJB3 UBL5 ABCD3 SIKE1 ZER1 DSC1 NPSR1 MFN1 ZDHHC24 SACK1A IL6ST MON1A
LITAF C6orf118 POLR1F GEN1 ENTPD8 FAM95C BIN1 ZNF546 GTPBP3 TGOLN2 ADAM32 TDP2 ST6GALNAC4 BCL2L13 SLC29A2 RPL36AL CCDC141 ABCE1 CDK4 MLH3 SLC5A2 PHF21A WDR53 FN3K CHUK
DHRS4L2 SLX4IP AZI2 ADAM15 C3orf49 PDCD7 STAM PET100 CHMP5 VANGL2 RFC2 UPB1 TYW5 LINC02898 SECISBP2 ZNF133 DNAJC16 WDR74 GCH1 TMEM67 TRABD2A FMC1 GRAMD2B LRP2BP STK32A
ZBTB6 DNMBP ZFP14 G6PC1 TJAP1 EMC8 DNAJC27 H2BC5 FABP1 KLC2 MUC17 KCNJ2 ZNF707 DDX10 FZR1 CPAMD8 CISD2 HTD2 PSMC3IP SDHAF1 SAMD4A LFNG CXCL11 RPL37 ADGRF1
BCKDHA MARCOL XK BARX2 SEH1L SLC4A9 MDH1 GRB7 LNPK ADAMTS6 RPL32 MYB ZSCAN20 EEF2KMT LOXL4 ENOSF1 NSA2 MAP1LC3A MNX1 SETD1B CDC34 FAU NANS GOLPH3L PALD1
ZFAND6 POLR2A NECAP1 CDCA2 TBCD SIM1 FHIT NUDT17 TTLL5 ANXA11 ARL14EP RASGRP3 IGSF10 ANKRD42 LARS2 IMPA2 AKIRIN1 ZDHHC20 ERVK3-1 SPPL3 GHDC TTC19 SRGAP2 SMIM31 ZNF628
BCAS1 LSM3 ARPC3 CNTNAP3B SPNS1 CEPT1 SLIT2 LRP2 DEFB135 BNIP2 OR8H1 FBXO11 REEP6 FOSL1 PUS7L BDKRB1 UBR2 ABCA13 CRK CRACDL TRAIP RPL17 DDIT3 UTP4 ZNF446
DENND2B MAPK7 PURG DYNLRB1 ZNF830 RRP7A RAB1A NOP58 MYO1B GLRA1 CCDC107 CENPO NEURL4 MED23 KRT8 KIAA0586 WDR54 BMAL2 TEKT1 SEC61A2 CASP3 SLC44A1 SMCO1 ANKRD12 MORN3
TJP3 WEE1 CCHCR1 SMARCAD1 GLIS3 FAM184A ZNF436 YIF1A CTBP2 GJA3 MUC3A MBNL3 LUC7L TRAJ2 FBXW2 SCIN APEH RPEL1 POU6F1 CCAR1 XPR1 TMEM50B NEO1 ARFIP2 ZBTB18
ODAD3 P3H4 BACE1 CREB3L1 VPS54 BCL2L2 DLX1 SLC1A1 TTBK2 GLS FHIP2B MIOS PLXNB1 PROM2 ZC3H11A TMEM256-PLSCR3 SLC33A1 EIF2S2 MFSD12 ATAD3A HS6ST1 SH3GLB1 ERAL1 SHH MAFK
CYB5D2 PLEKHG5 IRS2 IFT56 SMURF2 GTPBP1 ZC3H12C TRIM22 ZNF451 ZFP36L2 LRRC40 NSFL1C ZFP2 POLR2H PIP5K1B MAPK1 UPP2 ATRAID METTL17 NRIP3 RHBDD2 SAMTOR STK4 EPS15 RNF38
TOP3B NFAT5 STK35 OGFOD2 RGS3 TRAPPC6A TRAF7 ARID5B BCL7B ZNF879 DMP1 USP31 SNAPC1 GSPT1 FABP3 IL2 IL18 AQP5 OTULINL CYP24A1 LAPTM5 ZNF256 SLC25A6 CCR1 PIBF1
SLC45A4 AAAS GNAI2 TRIP10 NFKBIL1 ARHGAP1 PMS1 RPL18A P2RY6 SF3A2 ARHGEF10L TSHZ1 FOXO3 SALL4 DEF6 CTTNBP2NL PHF8 UNC5CL POLR1B CCT8 EGFR RAD54B ANO2 OSMR SGPP1
DNMT3B SYF2 FLYWCH1 SCMH1 SPAST BSDC1 CDHR3 ELK4 CMTM6 PDZD7 YBX3 RNF217 GRWD1 SBSPON PSME1 MRM3 AREG TTC3 PAPSS1 C8G RAB3GAP1 HEXD WDR73 SLC37A3 DHX36
LINC02881 GPAT3 GPRC5C AMER3 ARHGDIA CACYBP BSPRY ZNF429 CLCF1 KEAP1 ZNF232 ZNF776 MED15 TFG SMIM8 LRIG3 PHOX2B SEC63 ZC2HC1C MYOM2 STAMBPL1 NIBAN2 ADCY9 PSMD8 SSPOP
CEP72 SNAP29 HIKESHI TRABD BORCS7 FAH TTBK1 KLHL10 LRRC28 ANXA4 TPP1 CHMP1B RNASE11 HMGCR OSR2 NRIP1 NFE2L1 LGI4 ITFG1 HMGB2 UMAD1 MTCL2 THAP1 SLC25A37 TPR
COX19 GPATCH2 EIF2B3 LMBRD1 TRIM8 BMS1 MT-ND3 RASSF6 CTSH ZNF549 CDK7 TXNDC15 PPP1R10 C1GALT1 USP35 HDAC5 NR0B2 CCDC158 FOXJ2 UBE2D3 RHEB CCDC138 NUP88 MRPL40 SLC27A5
TMEM9 OTC SLC25A12 CNDP2 FBRS ZMYND19 BCAP29 ZC3H13 KLRC4-KLRK1 PDE12 PPM1J VIM FOXH1 DLG2 NBEA TIGD6 OTUD7B THRA NICN1 TOR1AIP1 ZNF274 IL4R STXBP5 NDUFAF1 ZNF766
DAG1 PSMD4 CMIP ADPRH FAM110A PLEKHG1 TIMM23 CALU ZNF846 GOSR1 RPF2 TAF4B NVL PADI4 PRLR PINX1 FAP KRT10 RPS3A BTBD9 OCIAD1 GUF1 SLC39A9 RPL15 GPR55
SUMF1 ASB17 H1-0 TMEM87A FMNL2 ABCC3 TBCE ECE1 NEDD8 ACTRT3 GCC2 HJV LAMP3 MEMO1 PIERCE2 ARHGAP18 SOWAHB TOM1L1 RABAC1 PIP4K2C GSG1 PSMB7 WDPCP ATP6V1G1 ALDH8A1
PYCR3 ZNHIT6 ADI1 MEPCE FAN1 RPRD2 PDE11A KLF6 PLA2G4F LARGE2 IL4I1 SMAD2 AURKA PIAS1 NR6A1 MBD5 ECI2 TRIM71 TULP2 RUVBL1 KIF3B EMC3 YPEL5 FOCAD RFTN2
ACSL3 AHSA2P ELL2 SMIM12 SHARPIN RPL7L1 ORMDL1 SNRPD1 HAUS1 IFI16 SH3BP5L TMSB10 ABTB1 H2BC14 IRAK1BP1 TMEM184A NDUFV1 EPHB3 CAMK2A PKN2 LGR4 RPUSD4 GPT PDE6A TMEM156
EML3 CLIC5 INKA2 MRPL30 SNRPA1 SUCLA2 NTHL1 STT3A CNEP1R1 SWT1 DIAPH2 TIMELESS GPATCH8 GYG1 PPP1R7 DCXR AFG2A TNNT2 SMARCE1 BOD1L1 PAFAH1B2 CCND3 POLRMT ZNF101 WWOX
MTAP HSF5 DHRSX MORN4 PTPN11 MRPL54 VPS4B MANF AIDA KMT5B CLCN7 PTGR1 GTF3C4 GABRA2 JMY PCYOX1 ARL14 MAP3K11 EMC1 LMO3 PLEKHS1 LYPLA2 MIER1 ARK2C NIPSNAP2
ASPH ISX CDK11B ARMC10 H2AJ NABP1 MCCC1 CASP8 OTUD6B FOXN3 LUC7L3 SCNN1A CEBPZ REEP5 WDR6 CSMD2 CHST10 CLDN17 KIF16B AMN MAP2K5 USP25 ZBTB10 C5orf63 PHF14
SRFBP1 PEDS1-UBE2V1 SPATA22 MASP2 PHYKPL ZNF878 DOCK8 RASD2 TMEM198 ZNF491 CCDC171 PTDSS1 ZNF155 AHCYL2 USF3 DNAJB2 EMX2 SHC1 ANK3 MEA1 UQCRFS1 EID3 SRSF5 COL12A1 XDH
TRPA1 METTL18 HPS3 MGAT4A CLIC4 SETD9 GNPDA1 HOXC6 MACC1 REM2 RPS26 TLK2 NMRAL1 SMYD2 SOX9 TIA1 RPUSD2 OGFOD1 TRAM2 CEP83 MT3 LLPH IFI27L1 BTG3 BORCS7-ASMT
PER3 ATP13A5 ABCA6 ZFP42 CRPPA CRAT TTLL13 HOXC4 CTR9 KLHL40 ID2 TRAPPC14 IGLL5 PRSS33 ASAH1 MROH9 SFR1 ADAMDEC1 HSPE1 H2BC11 UQCR10 HELZ2 CHURC1 TP53I11 LRBA
APEX2 UGT2B15 SLC17A8 SEPSECS CXCL9 RAB25 STYX TMCC2 ZNF217 SPAAR DOCK4 GPR39 ZNF112 MTBP NELL2 MAP1S UNC13C VEPH1 RLN2 KRT20 FBXL18 CDPF1 ABHD18 LDLRAD3 SPIN1
SLC19A1 DCUN1D5 SPOPL ADAMTS18 LCLAT1 C17orf100 UBE2E1 RHBDL2 HOXA3 PNPO PIGO ZYX ARHGAP31 SLC20A2 CYCS BLTP3A IGLV3-22 PFDN5 SLU7 SPATA2 KDM5A ABHD2 UBE2H IGF2 CYP2R1
MMACHC CRYZ COPA SLC7A6OS H1-10 CRADD WDR37 ASAH2 ACBD3 RAB8A MLX ZNF544 ASB3 ING4 R3HDM2 LHPP POP1 SEMA7A RESF1 TSEN54 SLITRK3 SEPTIN9 RHOC NDRG1 CNGA1
EIF6 HERC1 FAM193B POMGNT2 ARPC1A TLN2 ILF3 CSNK1G3 NIF3L1 MIA3 APOC1 RGS14 TRMT10A RNASEH2C RAB5IF AKT1S1 RBM4B UPF3A FKBP15 MTRR CGN SOCS5 MBLAC2 CNIH2 C11orf16
FBXO3 SLX9 AOC1 GANAB ULBP2 NEK7 NAA35 ANKRD22 DHTKD1 LIPT1 ST3GAL1 LRP1B MST1R GOLGA1 CCDC51 CDH12 ANKRD18A RRAGA CIDEB OMG IFITM1 BLNK MRPS18C DDX18 KHDRBS1
ZNF622 CD46 MNT STX16 BHLHE40 STRAP TRIM52 ESPL1 FBH1 NRAS GP5 ETV6 TEAD2 ACBD7 MAP2 EDN2 HPS1 GLDC CCDC15 PIGG ATAD5 PLEKHM3 ZNF613 PIGS PPP1R13B
CNPPD1 ZNF597 ZFAND5 PMS2 ZNF692 MT1B NCKAP1 ZNF554 RAB3IL1 EXOC4 ZFP64 CCDC97 WIPI1 POU2F3 ARPP21 IMPA1 ACSM3 SUSD4 PARK7 QTRT1 ATG14 ACCS DIS3L DPF1 COL17A1
POLR3K UTP25 BIRC2 TXNRD1 LAMA1 GMPPB RXRB ATP5IF1 POC1B-GALNT4 RPS6KA5 IFT74 SLC35B4 MMAA ELOVL3 ITGB3BP ALDH3A2 SETD1A LMTK3 EEF1E1 MKRN2OS PTPN12 TBC1D1 RAD23B EEF1A1 POC5
BSG DNASE2B SFPQ RLIM NRF1 ANKRD17 PPFIA1 RAP1B MKRN3 LGALSL PRKD3 GOLGA8A OR5AC2 FAAP100 B3GNT4 NEBL ATP8B1 HMCES HPCAL1 LRFN2 PPP2R1A HELQ KANSL1L ELP6 BORCS8
REPIN1 SREBF2 CENPT SLC30A1 BBS4 WAPL MLEC PTBP2 STK33 POLR2K SNX4 MT-ND4 ZNF565 EIF4E NOMO2 NR1I2 TUBB2B MTA2 LRRC46 PTP4A1 DEF8 C2CD2 NLGN2 SLC45A3 ANKRD16
CHCHD6 INO80E AKR1D1 TMEM140 GFM2 ZNF469 SUPT5H FAM50B TMBIM6 RPL7A PCDH1 CCND2 BFSP1 TNFRSF11B ELOA PTPN18 IGSF9 LIN7B YARS2 TRMT6 ACAD10 TGFBR3 FAM227B ARNT TCAF1
C5orf15 IL15 CKAP4 TBC1D23 HDAC7 FOLR1 ATXN2 TRIM37 MTFR1 UBTD2 REG1A TUBA4A BLOC1S4 DNAJA2 WNT5B CCT3 XPO6 TOB2 DROSHA APOA2 C2orf15 C1orf210 GLCCI1 GSKIP SHLD2
PCNX1 MSH2 DECR1 EPB41L4B RAP2B VCF1 GOT2 LARP7 NFX1 CPLANE2 AP2A1 CNOT4 XRCC4 SCYL2 GGCX RNF186 CDC27 RPL3 ALCAM CD14 SPTLC2 PDCL3 RNF220 GRAMD1C MRPL17
PPP6R2 CTSO CDCA3 DEPP1 TTC23L MRPL39 CYP2C9 ELP3 SLC10A2 MELTF TOMM40L SLC25A20 RAB34 TMEM131 MBD4 USP28 E2F7 TRMT11 ANAPC7 TXLNG PPP1R1B AP5S1 ABI3 KIAA0930 ZNF516
ZMAT3 CTSC TNRC6B MIGA2 ZNF599 CDCA4 NUCB2 ZHX3 TMEM147 NOB1 RNPEP PPP1R15A UBE2R2 TLCD4 DMWD FCGR2A SPATA4 SPCS3 SPRYD7 ALKBH7 COX5B CRTC3 SCAPER HMMR SYNRG
COL11A2 SCAND3 EIF3F FAM219A G0S2 SLC2A8 RASA2 ISY1 KARS1 TMEM14A WASF2 STAT3 NDUFB1 ZKSCAN7 ADO FERRY3 TG TRMT61A LSM14B AMBRA1 CCNL1 ENPP3 FLVCR2 ABHD14B SNRPG
STARD5 LDAH ZNF606 TRBV30 VPS51 TUBG1 TIMM9 P4HTM ARFRP1 PRMT3 ZAR1L FAM221A EDN3 LEPROT NDUFAF2 NAA20 RPS6KA2 GCNT1 TLE3 U2AF1L4 ENGASE DNAAF3 NAALADL1 UBA2 SHC2
MTFR1L CDON POLG2 COG2 DZIP3 NQO2 ADD1 NUDT9 MCM9 NCOR1 CFD SLIT3 CERS5 MCCC2 PNP NIPAL1 ESRRG SLC16A11 ID1 TMED10 ACAD8 PDHA1 PDCD11 NECTIN1 DPH1
OSBPL10 CHFR GOLPH3 PSMG4 NFE2L2 SACM1L SKAP1 OTUD1 RNF121 HIF1A CCDC90B LHFPL2 DOCK7 OR2B3 SNX18 TRIM27 MTERF4 WNT3A SLC7A3 DEAF1 CD82 MTARC2 EEF1AKMT2 NRXN3 SLC16A10
NUP160 ZNRF3 RWDD3 MRPS21 PAM POR TRMO MUC5B FEZ2 ZC3H18 MAT2A TAF1 PLEKHH1 GLI4 PABPC1L CCDC126 UBXN2A KLRC2 NUBP1 EED TBX4 OTOR SF3B3 MYL3 MFF
MAPKBP1 VDAC2 SLC30A5 ELP5 ZCCHC9 RPGRIP1L SRSF11 FAM241A RAE1 INHBA RPS10-NUDT3 GLTPD2 SKIC3 EMG1 ZNF440 GRIK2 LETM1 EFCAB13 H2AC6 FANCE MS4A8 ABCG1 MS4A5 LRFN4 SH3GL1
YTHDC2 GPR4 IL17D GART ABCA10 PPP2R2D TTC17 RASSF1 RUNX3 MTPN PRPF6 NUDT12 LTBR CCT6A INTS15 POP4 ACTR3C CAPN8 VRK1 LAMTOR4 BBC3 USF1 ME3 NEK11 WDR45B
NCAM2 CHST5 FANCD2OS MYBBP1A OR51E2 CES2 CYTH2 ZNF443 PACSIN2 TAF5L NLK ANKRD13C MRPL32 LNP1 UQCRC1 AP4E1 STK40 EPS8L1 NHSL1 PIGZ TAS1R1 RAB12 NT5C LTN1 GLRX
RAB6A HRH1 NTMT1 BDH1 GLMN SLC27A2 CDKL3 CTDSPL2 ZNF33A PPP2CA ITM2B MGAM2 TIMM23B CFAP299 SMCO4 RABGAP1L LRRTM3 SLC22A4 CPB1 NAV3 OPHN1 TLCD1 CNOT8 TMEM106A FN1
DTYMK PPFIA3 ZNF12 CCDC191 PBK SEM1 FNBP4 MYO1D ZNF227 EEF1AKMT4 TFB1M GOLM1 HSPB1 APLF MSI2 LAX1 WDR45 CCNO P3H1 CEP250 CNTN4 ARHGAP20 ZG16B ASCC3 FAT3
MRPL36 RIPK1 APBB1 ENSA A1CF POLR2C XKR9 BTF3 MRPS35 JPH1 RSPH1 TMA16 SDC3 RINL RRP12 GK AP4M1 PPP1R12A DEPDC1 POLR2D MT1X ARIH2 AGT TRIM9 BCL6
TRAPPC2 RPS11 THG1L EXOSC6 MCMBP KRT84 ZNF407 ARHGEF2 TXNL4B SLC6A4 SRRM4 EPC1 MTCL1 UEVLD NDUFB10 IL33 ITGB3 AMPD3 EPM2AIP1 JRKL GPC6 LEAP2 POGK PATJ DSC2
WDR64 PIP5K1C AP1S3 ALDH3B1 MICOS10 PRR13 NR2E1 GPX4 TCF24 DELEC1 MLXIPL PIK3C3 PHC1 SAMD13 MRPL24 PCGF2 SMG6 PPP1R3F NFKBIA RNASEK-C17orf49 FA2H SSH3 CAPN7 WDHD1 SULT6B1
B4GALT7 TNIP2 WIPI2 DDX60L SEC23B ACOT13 NODAL ZNF117 HOXA13 MRPS26 SLC26A2 C4orf51 IFT46 RCAN2 MRPS27 GTF2A1 ANKS4B ABHD4 CHD9 RCCD1 LPAR1 SLC66A3 SDC2 PLEKHA1 USP19
IRF6 CUL7 NME2 RALGPS1 TMEM39B DLGAP5 MRPS15 APTX LYPLA1 SERPINE3 CENPS AIFM1 SPG21 UBE2V2 CLHC1 LGMN CCDC30 SH3YL1 LUZP1 SYNE1 TARBP2 SYTL5 LASP1 PCNX2 METTL26
HIGD1A MOCS2 PDE4D ABCA8 ITGAV ABCF3 HDIP1 MTRF1L SCNN1D HIVEP3 AFG1L STK38L DNAJC1 POLR2M DGLUCY RND1 OR9I1 FBXO27 MISO1 SLC5A12 ZNF254 GPR160 SEC22A AP1B1 PPP1CA
ANP32E MYDGF MYL11 ZDHHC23 IMMT GK2 MKNK2 TNFRSF19 TAOK1 SLC25A44 CYP2D6 CSTF2T IGHMBP2 ZC3H12D CWC22 TRIM14 IFRD1 DNAL4 CLN8 EIF2S3 MARCHF7 USP37 SNAI1 RDH14 CHMP4A
BNIP1 JMJD6 ITGB4 HEXA TPM1 EIF2B5 SFT2D2 MIS12 PHF7 DUSP15 GABPA CGGBP1 ALKBH8 PLP1 ZMAT1 DCUN1D3 PPIA ZNF594 TMCO5A HEATR5B ATP5F1E DCAF13 ZNF367 GPER1 ZNF865
LCMT2 HINFP TBC1D13 CEACAM5 UFSP2 DPF3 IPO7 C5orf47 SYNPO2 WASHC2A ZNF329 TUBB STRADA PFKFB1 LLGL2 MYL5 TMEM37 SLC33A2 ARHGEF10 ALG2 WDR25 FBXO47 AJAP1 SMDT1 FNDC3A
AZIN1 TTC7B IFNA2 STING1 KMT2E ZC3H4 BAP1 PPIH NME6 ATXN7L1 PPP1R13L HOOK1 CSTPP1 ZSCAN22 GNA11 MAGT1 TBC1D9 SHOC2 ZNF461 UBN2 DGKB AKR7A2 ZNF852 LGALS4 CFAP298
UNK UQCC5 BATF3 TMEM225 SLC38A7 AOX1 OGFOD3 POLR2E TSLIG1 MORC2 GALNT14 RWDD2A CSNK2B SAMD4B IGKV5-2 MAP4K1 DIMT1 PLOD2 ZKSCAN1 TUBD1 HMGN3 ALDOC PNPLA1 TMEM161A SEC24C
AMDHD2 C6orf62 ATP5MG ATF7 FAAH2 FRRS1 STRADB N4BP2 PMAIP1 XYLB MATN1 PDIA5 TEX22 GAS2 ZC3H8 CPSF4L M1AP RTN2 PSTK LAMB4 SYNJ2BP-COX16 PDHX PPP1R12C OR2T8 PDE9A
CHLSN RILP BRMS1L SERTAD3 UBR1 PAK4 TNFRSF11A IGKV1-12 AP2B1 DNAJB14 TMIGD1 ZNF449 ASAH2B LEMD2 CALM1 PRR7 ZMYND12 SEC24D ZNF138 ANP32A RNF130 XPC CAPS2 CNKSR1 ZNF527
SAP25 FKTN PDZK1IP1 CFAP410 BLCAP AAMDC ATF7IP TNRC6A ABHD14A-ACY1 PLEKHB2 SLC44A5 PEX7 ARHGAP32 AEBP2 ZNF638 TMPPE RPN1 TOE1 THAP8 VPS26A ARPC4 PPP1R9B E2F3 S100P CCDC9
FAR1 KIFC3 DZANK1 PIPOX NEU1 NSMAF GMEB2 CDK13 SPATA24 NDUFA10 MRPS11 CFAP47 CSNK2A1 HBP1 NEIL1 PRKD2 APOL6 KLHL2 TTC33 ELAPOR1 PRG2 DENND2D GAREM2 C1orf226 CSF2
MYG1 CCNY AFG2B PFKFB3 TCF19 FBXL20 TOMM7 TESK2 WWC2 ATP6V1G2-DDX39B MRPS9 PDGFB CDC40 RHOA CSPP1 PKHD1L1 RNGTT CCDC88B COTL1 PPP2R5A AGXT2 DDX20 GRXCR2 TMEM63A EID2B
ZNF621 NR2F2 RNF19A CAPN12 ZNF18 PTPRZ1 CLTA USP2 PLA2G12B FGD3 DYNC2I1 DPM1 NAGPA GTPBP10 DUSP11 P3H3 VSNL1 FERMT1 SLC5A11 PTGES3 ZNF627 RAD51C KPNB1 ZNF778 ATAD2B
CHD8 PRCC REN PIGH AHCTF1 PFKFB4 GSE1 AGGF1 SMIM5 PALLD MRPL21 VSTM5 LMBR1L TMUB2 KIFAP3 NKAIN3 SMOC2 NPAT FREM1 BCAS2 TMED9 TSC1 PPCS RPS29 CALB1
NSD2 SERPINB1 SEPTIN1 PLAT PCBP1 PSMA7 DSTYK ATP6V1G2 STK16 C3orf52 ATR MITF RNF169 PCLO WDR1 UBXN1 ING2 TERF2 MOB1A DEFB118 HSPA1B SAE1 CSE1L KRTAP5-7 SANBR
SHTN1 OSER1 PANX1 IFNA1 NAT10 SERAC1 RAPGEF4 TPST1 RARRES1 ITCH CD44 RNF146 MARK2 TPCN1 TRIM35 EIF3M FGFBP3 MAN2B2 ASPSCR1 NCDN PC EVI2B ENTREP1 TM7SF3 SELENOW
LIPH ATP13A4 HNRNPH2 SPATA20 DNAJA1 SMC5 TNFSF9 SLC25A14 SKI SBF2 B9D1 RFLNA SACK1D SLC12A6 INAFM1 IST1 DAPK1 FCGRT MTR ASXL1 HOOK2 MVD HTR4 ZFP91 FBXO34
FDX2 GSTP1 USP49 PPP3CB B4GAT1 PLET1 FBN3 C11orf86 PPP1R9A MRPL33 IGLV1-47 PRSS36 MRPL18 XBP1 ISG20L2 ZHX1-C8orf76 IDH3B HBS1L BAZ1A ZFP3 IGLV9-49 NPHP1 GPN1 ADH1B DAAM1
SRSF2 PERP TMEM161B ADRM1 CTSV RPRD1A MYORG SNX24 FANCC SEPTIN2 CCNT2 PLEKHM2 KAT6B PNLIPRP2 NUAK2 TAF11 ALOX15 RNF123 SLC35B2 SNUPN NRBF2 ARHGAP21 SPRYD3 ATG4A ZDHHC18
AP3B1 ZNF444 TMEM205 GLTP MTG2 IL1RAP RAB3D DENND4C KLHL20 MBTPS2 URGCP BCL2L11 SLC13A2 AFG3L2 CAMTA1 HASPIN MORN2 NEDD4 SMARCC1 TMC6 TACO1 PLOD3 TMEM144 C1orf159 ERBB4
SYNGR2 NPC1L1 GBX2 BIRC5 MARVELD2 CD320 SRPX2 CBLIF KYAT3 GGA3 LMO4 PEX16 LGR5 LBR PHETA1 RBBP8 NR2C1 CINP FDXACB1 KIAA1958 RABEP1 TMEM41A TTLL3 PUM1 TFE3
SLC50A1 EML1 NXPE1 TENT4A L2HGDH AMMECR1L TUT7 MLNR PDZRN3 KRCC1 ASTE1 PXDN PHB1 PPP1R14B ACD ERI1 TGIF1 CACNA2D1 RNASET2 FIZ1 REXO4 ABHD17C PSMB6 NOSTRIN JARID2
MARCHF2 RAD50 ZNF77 HNRNPU OLA1 INIP ATP1B3 DST MRC2 NUP37 KYAT1 INTU PUF60 C5orf67 H2BC13 DNAJB1 ZNF22 SULT1C2 SIL1 SYBU PRKAR1A GLUD1 SIPA1L1 COQ8A SARNP
SLC25A48 BET1L CHERP PKD1 OR9A4 ELK1 CHMP4B SNX6 HOXB4 RHOG PRKRIP1 MS4A3 INO80 DEGS2 NPIPB8 MMS19 MYL6 RPS5 EMSY CEP135 MMEL1 MTRF1 DHX38 HAL TOGARAM1
CDK18 PRPSAP2 GANC AKIRIN2 PAFAH2 OR51A2 SLC25A32 GAD1 FYTTD1 EHD1 UIMC1 C1orf105 ZNF841 GGCT ABCF1 OR4F15 SLC2A4RG PPP2R3A DMGDH OPTN DNAJC2 C12orf76 UBE2U STON1 SKA3
CAMK2N1 TMEM86B DCP1B SUGP1 ALKBH3 OCLN MOSMO ELOVL1 PNPT1 CPT1A COPS2 ASAP2 NUP214 SLC25A30 KDM4C ZNF181 PRRC2C OTULIN TM2D2 SARM1 LRRC73 NHLRC3 ANO7 TSSK3 SDHB
MARCHF1 KLK1 IGFBP7 EMC7 SLC39A6 SMTNL1 INTS2 TAGLN2 ERMN CCDC124 HJURP HOMER2 MDK TMEM92 TMEM170A MT-ND1 ADNP GID4 GATC KRT36 MARCHF9 LAMTOR2 SLC14A2 NLRC5 TRIP6
MEP1B ACOT11 MAMDC2 C5AR1 NRARP CFAP73 CCDC112 OSBPL5 STAU1 TSPO2 ZNF317 CELSR1 IER5L PUM2 KLHDC8B ETV5 KBTBD8 ME2 SUB1 VPS37A PIGX FAM107B TNFRSF10A ERBIN USP3
KHK DNAJC7 LONRF1 EIF2D DNASE1L1 NAA15 SDR39U1 SH2B3 ZNF268 OTOP3 NPRL2 LRCH4 NKAP TXN DLL3 NR5A2 HHIP SERPINE2 ALKBH5 FASN GINS3 NOA1 ENDOG RPN2 SMKR1
CLIP1 OR8G5 KIAA2012 RPL10 CNP DTD1 DDX41 CEP85L GPRC5B CLRN3 MFSD2A CHAMP1 BTG1 CARS2 POGZ ST7 ADAMTS4 GOSR2 LETM2 WASF1 JSRP1 CREB3 ERGIC3 TFF2 SCLY
MYPOP SLIRP-OT1 NUPR1 ESD SSNA1 NUDT13 TFF3 ARHGAP19 TM4SF1 EIF4B CPSF1 NSRP1 API5 HACD2 SAP30L CLDN7 LGALS3 RPS25 SERINC1 DDX52 ABCC8 SLAIN2 PHC2 GCFC2 AMFR
HLA-DMA SERINC3 RPL36A-HNRNPH2 RNF215 DRC7 FOXQ1 MYO9A AKAP19 PSMD1 ANXA13 MYO1E MRPL28 XYLT2
